HJV (Homo sapiens): relations recorded in curated interaction databases

HJV interacts with BMP2 (IntAct/DIP) [PMID 18335997, 25938661]; NEO1 (IntAct) [PMID 18335997]; TMBIM6 (IntAct/BioGRID) [PMID 32296183]; TMPRSS6 (IntAct) [PMID 18976966, 19357398, 20704562].